ARHGAP35 (Rho GTPase activating protein 35)
Homo sapiens, ChEA3 tissue library, other lower GI

Content: genes co-expressed with the factor in samples of this tissue

Co-expressed genes (300):
NEO1, TRRAP, ARID1A, TNS3, MYH10, LARP1, PRPF8, SNRNP200, NDST1, PABPC1, SPTAN1, MAML1, BRPF3, ZCCHC14, PI4KA, COPA, IGF2R, BCOR, EP300, SH3BP4, ADAR, TCAF1P1, CNOT1, DCAF7, LASP1,
TCF20, TEX2, ZNF609, DIDO1, DENND1A, KMT2D, KIF3B, ARHGEF11, ALDH18A1, KDM3B, ZC3H7B, SMCR8, CASK, TTYH3, ADD1, ATRN, SRCAP, TRIO, HDLBP, CRACD, CRKL, RAI1, ELF4, MGAT5, VCL,
PRRC2B, OR13E1P, CREBBP, DDB1, BLTP2, GCN1, HTT, SYNJ2, ADGRB2, SF3A1, SAP130, RREB1, DDAH1, AGO1, PLAGL2, MVB12B, USP22, SIPA1L1, ANO6, POM121, FAM168B, SKI, TP53BP2, GRIK4, LRP5,
FZD7, LRP1, JADE2, GNB1, ZNF827, MEGF8, HUWE1, ATP9A, ACO1, ACTG1, NONO, OBSCN, NYNRIN, NHSL1, NOMO1, NSD2, CHD3, SORT1, QRICH1, FYCO1, SREBF2, DCAF12, TGOLN2, CMIP, PTPRF,
SSTR3, UBE3C, EIF3L, FKBP9, TRAF3, EXT2, NCSTN, LDB1, POFUT1, DUSP16, TMEM164, ANKRD52, SEC31A, SUPT6H, MTCL1, NECTIN1, PVR, ARCN1, DAG1, ZNF592, SENP3, RBM15B, AGRN, EIF4G1, RAF1,
TMBIM6, ANKS6, UBR4, CTNNA1, TTC28, ABR, EIF4EBP2, HCFC1, ABL1, NCOA1, PARD3B, ZNF687, KDM5C, AMBRA1, MEIS3P2, NOL4L, HNRNPL, GBF1, CASC3, NYAP1, MYORG, MARCHF8, ZBTB40, MTOR, PIK3C2B,
NPTN, SNX19, HNRNPUL2-BSCL2, SMARCD1, MFN2, TNRC18, SIPA1L3, MAPK1, EPB41L1, DYNC1H1, CYTH3, UBE4B, HERC2, PRRC2A, XPO7, ANKH, MADD, EIF2AK1, C1orf198, AKAP12, MAP4, MTSS2, IGF2BP2, MYH9, ZNF318,
NRP2, SPEN, FARP2, SUSD1, LAMC1, ITM2C, PPARA, DVL3, CHD8, SIK3, CEBPA, EPPK1, FAT1, PIGS, CTCF, AGPAT3, KIF13A, ZFYVE26, MXRA5, PRAG1, SH3D19, CAMSAP1, PRDM11, PLPPR3, ASXL1,
UBN1, SEC24C, AFAP1, DOCK1, MED14, RIPK1, ABHD2, SCRN1, TNS1, PTGFRN, EP400, STK35, COL1A2, TSPAN3, ERLIN2, FAF2, RGMB, EML1, RTL9, MACROH2A1, CTNND1, ISX, PPP1R12B, AMOTL2, C2orf72,
AREL1, FGFR4, ACLY, IRF2BP2, DCAF5, RP11-350J20.9, FOXO3, HNF4A, GNS, RAVER1, MYO1D, SPTBN1, TM9SF4, ARHGEF7, CAMK2N1, FGFR3, ACTN1, MPZL1, PIK3R2, HEPH, GATA6, GPR107, DPYSL3, CBX2, PCNX3,
GRK5, OSBP2, SIN3A, NBR1, EXT1, CKAP5, FOXP4, COL16A1, CORO1C, TLN1, MYLK, HIRA, GANAB, OCRL, TFDP1, GIT2, EEF2, NCR3LG1, ILRUN, CDC42BPA, DIP2C, ZZEF1, RAPGEF1, IGSF3, TAB2,
FOXA1, HEG1, ALDH1B1, PALM2AKAP2, TMEM248, KIRREL1, KDM1A, SH3PXD2A, BRD1, ECPAS, ANKFY1, PITX2, SYNC, AJUBA, FLNC, ERC1, MCM2, TBC1D1, CTDSP2, IPO9, ALKBH5, CDS2, MIEF1, SMAD7, ADAM19
